# DARS2

Organism: Homo sapiens
Source: miEAA, NPInter mature

microRNAs (32):
- hsa-miR-105-3p
- hsa-miR-1225-3p
- hsa-miR-1228-3p
- hsa-miR-126-3p
- hsa-miR-1272
- hsa-miR-1297
- hsa-miR-1305
- hsa-miR-1322
- hsa-miR-186-3p
- hsa-miR-205-3p
- hsa-miR-224-3p
- hsa-miR-26a-2-3p
- hsa-miR-26b-3p
- hsa-miR-3065-3p
- hsa-miR-3133
- hsa-miR-377-3p
- hsa-miR-421
- hsa-miR-4272
- hsa-miR-4301
- hsa-miR-495-3p
- hsa-miR-497-3p
- hsa-miR-505-3p
- hsa-miR-520d-3p
- hsa-miR-524-3p
- hsa-miR-548b-3p
- hsa-miR-548c-3p
- hsa-miR-551b-3p
- hsa-miR-586
- hsa-miR-625-3p
- hsa-miR-656-3p
- hsa-miR-7-1-3p
- hsa-miR-7-2-3p
